PMC2592809__F9
Homo sapiens, Harmonizome dataset PFOCR Pathway Figure Associations 2023

Scheme summarises different intracellular pathways during osteoblast differentiation which include promoting (blue) and inhibiting (red) factors and are mainly mediated by Smad proteins (Pathway Figure Optical Character Recognition, )

Study: PMC2592809
Link: https://pfocr.wikipathways.org/figures/PMC2592809__F9.html
Set type: pathway

Genes (14):
- ACTR2 (actin related protein 2)
- BMP2 (bone morphogenetic protein 2)
- BMPR2 (bone morphogenetic protein receptor type 2)
- DLX3 (distal-less homeobox 3)
- DLX5 (distal-less homeobox 5)
- EBP (EBP cholestenol delta-isomerase)
- LRP5 (LDL receptor related protein 5)
- MSX2 (msh homeobox 2)
- RUNX2 (RUNX family transcription factor 2)
- SKI (SKI proto-oncogene)
- SMAD4 (SMAD family member 4)
- SMAD6 (SMAD family member 6)
- SMAD7 (SMAD family member 7)
- WNT3A (Wnt family member 3A)
